# HOXA9 (homeobox A9)

Organism: Homo sapiens
Source: TFLink, small- and large-scale evidence

Targets (2453):
WDR48, ESPL1, ZFAND3, ART3, SLC6A14, KLHDC9, VIM, ARHGAP32, KIAA0586, NUP160, RAB43, PRICKLE4, CD72, ZDHHC2, APTX, MITF, AKNAD1, SMARCAL1, METTL3, RNF121, MATR3, ARPP21, FAM221A, ZDHHC12, KLKB1,
ZC3H14, KIAA1328, CMKLR2, ITGA8, TTC39A, NDUFAF5, RUFY1, THAP12, KIF23, KIF21A, SKAP2, POLR1B, PIBF1, ITGB7, ATG5, AASDHPPT, FOXP2, NUP153, RSAD1, ETNK1, GPA33, NBN, DLX3, RIPOR3, INHBA,
RFPL3S, FPR3, GCLM, RPL7A, RELCH, CLDN10, RABGAP1L, NGLY1, LANCL2, PRDM7, H2AC18, AFG1L, ARMC6, FNDC3B, CTC1, PCDHB13, AQP2, SCAF8, GSR, C1orf105, PACSIN2, TRIO, HCN3, KIAA0319L, HOXB4,
KCTD16, RELA, VNN2, TTLL9, SRBD1, ACAT2, KITLG, DDX5, PER1, DNAJB6, SEH1L, IMPA2, MEST, MACO1, ATF7, RUFY3, ZCCHC9, ATXN7L3B, SRSF5, PGBD1, PCDHA8, NCAPG2, MSH2, GLS, CSRP2,
MORF4L1, AMBRA1, ZNF304, CDH2, NAT2, ARPC5, EWSR1, C20orf141, WWC2, CBFB, LYRM9, NADK2, PCM1, GIT2, SRP54, LATS1, C22orf46P, TATDN1, CTSD, KPNA6, KCNJ8, PALM2AKAP2, SHMT2, OSBPL9, TRIM27,
TGOLN2, SMAD5, ZCCHC7, FBXL5, TSPYL4, RMDN3, SELENBP1, PDE5A, H2AC6, MPI, GALNT13, YAE1, IPO7, SIM2, EOGT, KYNU, CKLF-CMTM1, PNMA8B, ARHGAP29, ICA1L, DRG1, DHX15, RASGRP2, PGM3, ATPAF1,
PLCXD2, RSRC2, RPUSD4, TAPT1, LETM2, SNX14, SMG1, CPLANE1, CDH17, TANC2, TNFRSF9, TSPAN3, RHOV, TTC24, ZNF302, DISC1, MARCHF7, CYP4V2, STRN3, CREB5, GNS, HDLBP, CLEC2D, ERGIC2, ZSCAN5A,
TNFSF14, CDK5RAP1, HMCN1, CNKSR3, CEP104, CTNNBL1, ADARB1, MACF1, C14orf93, FER, CCDC80, DDX46, SEC14L2, ANGPTL6, NRXN1, NLRP3, EVI2B, NDUFS8, NAV3, CCDC171, SGCA, METAP1, CCT6B, PRKCI, MEIS2,
RBBP5, DDX47, NDFIP2, ULK2, ARHGEF10, AMBN, FRYL, LTB4R2, RAB39A, DNPEP, OR2B3, ZNF263, GZMA, TMEM267, NCAM2, RHOBTB3, PROX2, DONSON, ANK3, RAB11FIP1, UBE2D3, ECT2, DENND5B, ACTR3, CD36,
ZNF613, SLC39A8, LRRTM3, MON1B, SNX9, HOXA9, TRIP4, INPP5F, ADAMTS6, PARP12, DIAPH3, MAIP1, TRMT1, FLAD1, UBP1, CCNT1, CNRIP1, ZFHX4, NAALAD2, H2BC11, UBE2E2, C3orf49, DGLUCY, WNK1, VPS50,
CCND1, ABHD12, DNAI3, OFCC1, KRABD2, COA1, METTL5, NME5, GDE1, NUP98, SIAH2, UROS, CDC20B, TENT2, LENG1, CACNA2D4, PCLO, DLC1, FHAD1, AZI2, ANKRD52, PI4KA, SLC1A3, RBFOX2, FUBP1,
EHD4, OCLN, NFE2, MASTL, TJAP1, C8orf74, CPT2, TPR, LRRC17, MAP3K4, DCLRE1C, KIDINS220, EYA3, CNOT6L, IKBIP, MIA3, USP33, AGPAT3, CALR, TMEM232, VPS41, ADCY4, ATP2C2, GC, KANSL1,
ARHGAP10, ARMCX4, PLEKHA4, PHTF2, MDM2, SNTG1, DYNLT4, HDAC5, HOXC4, KANSL2, NBDY, ZDHHC13, SRD5A3, EIF3J, SF3A3, EIF5, ANO3, CAPRIN1, FANCI, KLHL32, ZFP62, CLK4, C8orf76, GPCPD1, NVL,
HCRTR2, BCAT1, HOXB1, USP15, CDK19, USP9X, TRAJ34, FAM107B, MIR1915HG, UNK, GIN1, ELMOD3, ZNF385D, BIRC3, DLG3, FARP1, CDKL3, SLC43A1, TRAJ35, ATP11B, HIPK3, GRIK2, TRAJ16, C2CD5, SLTM,
NDUFB2, CDH3, S100PBP, LPAR6, GALK2, PLEKHG1, SLC25A16, H4C1, SHROOM3, MAN2A2, LARP4, ZSCAN23, AZIN1, SUMO1, HM13, MED13L, ARHGAP23, VPS13D, AIF1, BMPR1B, RAPGEF4, TRIM9, RTN4, ERAP1, ORC4,
CCR3, DPY19L3, KRT13, CTSH, PRRG2, NAA15, KTN1, PAPOLG, ARHGAP1, RBM39, TACC1, HENMT1, MCM3AP, SYTL2, PTK2, NOA1, SMAP2, ATXN7, TAMM41, CNTRL, COX11, ICE2, CGGBP1, KLHL6, SRPK1,
LRRC8B, TMEM50B, TUFM, IFI27L2, CBX6, CCT8, ELOVL3, GTSF1, JKAMP, RNF14, ANKRD28, TSLIG3B, OLA1, RDH13, REV1, MTHFD1L, TNS1, SAMD9, MIDEAS, SLMAP, SLC26A8, OGN, AHCY, ARHGAP21, PSD3,
TJP1, CLIC5, NINJ2, ZNF24, ABRA, EYS, POLE2, RUNX2, MT-ND4, P2RX7, CAPG, NCKAP1, AADAT, RPL15, NRG4, AKAP13, BAAT, MTA3, KIFC3, FAHD2A, USO1, RFC1, ACAD10, PDZRN3, MAPK14,
TMT1A, SLC31A2, BICRAL, TRAPPC3L, ELL, ARL6IP5, TMEM40, PLEKHA8, OXR1, ZC2HC1C, SERP1, FHL2, PRRC2A, PDE4D, PRTG, EEF1A1, SNRPA1, CLASP1, PDGFC, DLX6, RAPGEF2, FAM227B, PITPNM1, MKLN1, TTC21B,
MBP, PELI2, AJUBA, CRYBG1, SNRNP48, P2RY14, RASA1, ALB, PLB1, PIGL, SQLE, MSTN, PRPF19, NFE2L2, RPN1, GRWD1, ASCC1, HSD17B12, PIGC, CHRM5, GFRA3, CD59, PRDM10, SLC2A13, ZNF384,
ABL2, STAG2, LDLRAP1, ZNF91, IGF1R, SPAG5, RPL30, EPB41L3, KIT, KLHDC8A, PDCD4, STIL, SCHIP1, CYB5R2, KRT77, UCP3, DNAJC11, RAB5C, RBM17, TSPOAP1, RCSD1, ABCA10, TSPAN6, SDCCAG8, CD47,
NIPA1, SMAD1, CRY1, SIAH1, FBN3, PICALM, BCL2L13, MBOAT2, ANKUB1, KLHDC2, SACK1A, HTR3A, MRPS35, IBTK, HERC4, ALDH16A1, FAM168A, DHX8, UGP2, ENAH, CLCN3, IFT46, CHEK1, PTPRB, SELENOW,
SMIM20, CNGA3, CD200R1, FBRS, ZNF273, SEC11A, PCED1B, NEK11, SPRED2, RFC4, NMNAT2, CSNK1A1, NRDC, LAMA4, DEGS1, IL17D, SLIT2, TTC6, PDZD2, RPS27, KIF20B, LTAP1, SNX24, CD84, VOPP1,
CDC14B, TAF1D, IKZF2, CEP85L, WASHC4, PSMD9, KRTAP5-8, INPP5B, TES, HYKK, MRO, HELZ, CTSS, LYRM1, XXYLT1, CHRNA1, CHD1L, ITFG1, TCTN1, CREBBP, CAPZA2, SETD5, APP, STRADB, COL17A1,
PLAC8, AMPD2, PAAF1, DCAF11, IFNGR2, NDUFV2, LRIG3, MYC, PTPRK, EPGN, SRGAP3, ELK1, SEC23A, TMF1, ZNF408, CDYL, TASOR, MAPKBP1, SFR1, FPR1, MYO6, TMEM167B, PDS5B, TBL1XR1, RPL26,
ACACA, PLAAT5, BNIP2, AKAP6, TTL, TJP2, KIAA1586, RPRD2, JHY, RBM22, TSC22D3, RCAN1, RAPGEF6, GPC5, CFAP97, FBXO38, SLC25A26, ARHGAP11B, FOXN2, GPR141, RPL29, SMARCC1, RAB7A, IST1, METTL16,
PKD1L2, SORT1, IL6R, TIAM2, ACAA2, USP6NL, CLECL1, MITD1, PPFIA1, UBE3A, SLFN12, PPIL1, CARD8, PCMT1, DOK2, CACNA1A, ZBTB25, KREMEN1, ZNF688, ERBB2, RUNX1, BLTP1, GMPPA, ATP6V0A4, CHD2,
NUDT7, USP53, PPFIBP1, LYST, PCDHA10, OSTN, UMPS, GAS7, PARP11, COMMD3-BMI1, ARFIP1, MLH1, DNAJC19, USP44, ATP11C, PLAU, UBE2Q2, CNR2, DMXL2, MTFR2, ATF1, PPP3R1, ZNF621, TAOK3, RPN2,
PIP5K1A, C7, SBF2, KLRC3, CDC25A, FUZ, DNAI7, GRB2, TAL1, PLA2G4A, ANAPC11, RAF1, GINS1, FADS1, GSPT1, COPZ1, ADAM22, ALDOA, UBFD1, CACNB1, CHD4, ANAPC13, CCNC, MTIF3, RAD54B,
PPP2R1A, PDXDC1, IL6ST, IFT80, APPL1, RNF207, CCNF, H2AZ1, MRPL17, PLS1, KLRG1, RNFT1, L3HYPDH, DR1, EBLN2, TCF24, CACHD1, HERC6, RIMS1, ANKRD10, NR2F2, ARHGAP42, YWHAZ, ZC3H10, NACA,
VMA22, SLAIN2, FURIN, OAS1, MAP1LC3B, SNAPC5, ZFYVE16, CEMIP, PIH1D1, PDK4, KLF6, CIC, DRC11L, TFDP1, KIF18A, H2AC12, INTU, GNG5, TMEM43, TFRC, DNAJB4, HERPUD2, MYOM2, TERF1, NKX3-2,
PDCD2L, THUMPD2, ADAM8, LRRC69, ZNHIT1, CCDC170, KLRC4, ADRA1D, TAS2R8, TBC1D2, YJU2B, ATP13A4, SLC25A45, MORN1, CASC3, MT-ND4L, GREM1, PLD1, ASPH, KLF5, LIPH, SLC7A6, TNPO1, CREM, PTPRR,
PFKM, PTPRH, ZFP91-CNTF, ADD1, CCDC149, NRXN2, TRIM54, PLEK, ALG9, PCLAF, SLC18B1, C14orf39, KRTAP19-4, CMBL, RGL1, GREM2, MICU2, LMBR1, RPL31, DUS4L, THNSL2, PRP4K, OR5D13, SYNE2, KDM3B,
UBE2G1, CARHSP1, SEMA4D, SCAPER, SLC12A8, EP300, OTUD3, PAPOLA, CFAP68, XPR1, TOP6BL, RPL7L1, SERPINB1, RNF26, CRTC3, ARHGEF1, AHSA1, MAP1LC3B2, ERLN, PHF20L1, SUPT7L, SGPL1, TCHP, PCDH10, CCDC159,
CPEB2, KDM7A, C2CD3, DRC9, ARID4B, HOXB8, EPCAM, PRKCQ, JMJD1C, ICE1, CXCL13, SLC6A4, ANTXR2, ANKRD36C, PIWIL2, TBC1D5, SLC17A5, RGS22, MDGA2, GALNTL6, CASP5, FEZ2, SLC38A9, UBR1, MLLT10,
MAP2K5, HTT, EARS2, VCL, CLNK, USP30, KDM3A, ATP7B, MS4A3, FTO, CENPS-CORT, DOCK7, COPS2, THADA, KHDC4, ESRRG, RNASEH2B, NTN4, MAST4, LMBRD2, NT5C3B, FGFR1, RFX3, RPL7, CUX1,
PLSCR2, BEST1, ZNF616, SLC5A4, PLD3, UBE2V2, CXXC1, MRTFA, BBS2, KIZ, TACO1, ANKIB1, MCM9, CPXCR1, CXorf58, APMAP, PRKD3, ETV5, ARAP2, DUT, RGS10, RPS15A, ARHGEF26, TMEM33, MAD2L2,
TNRC18, STX8, CSTF2T, ATXN1L, EXOC4, ELF2, PPIP5K2, ST13, MINDY3, CCDC158, SH2B1, MRPS27, PSMA6, SALL3, NUDT9, CSRNP3, SINHCAF, CCDC138, PPFIA2, PPP2CA, PMS1, MGAT1, VAPA, SPPL2B, TFDP2,
GREB1, PALLD, RFC3, PRCC, IL18RAP, TRPM1, TRAJ33, HTR2B, ANAPC4, HECW1, LARP1B, SIK3, SYT17, ADGRV1, HOOK2, MTRNR2L10, DNAH14, LRRC41, GLTP, CEP126, MAJIN, PLEKHA3, SLC22A7, RPS19BP1, ZNF217,
EHBP1, CHST2, RAB27A, PLD4, SCMH1, CDK13, BPTF, COPS8, FAH, PRSS58, VNN3P, PHLPP1, BTBD7, SERINC3, NDUFAF4, RBCK1, HOGA1, EPHA6, ALDH1A2, GLI3, CEP295, NCOA7, NME2, MYOM1, FAM117B,
EIF4B, HOXC6, KRT39, OSMR, VAPB, TAS2R14, FAR1, SERBP1, RNF20, TRAJ22, ZBTB11, CAMK2D, GRINA, RBX1, NDUFA12, MYO1B, SCG5, C15orf62, TTC17, CTNNA3, ALG14, VMP1, CCDC73, PPP1R13B, RREB1,
DBF4B, ZNF555, MAP4K5, FXR1, ROBO3, ST7L, TPM1, SQSTM1, DCPH1, MALSU1, IDE, MYO1D, ATF7IP, DYM, SLAMF1, STAMBP, ESR1, ATP6V1H, PSMD7, KAT7, ADARB2, PEAK1, SBK1, METAP1D, MYL4,
DCAF15, PCGF6, NAA25, POLG, PEX14, PRUNE2, MPP7, ATP5F1EP2, HPCAL1, ALKAL1, STMND1, DNMT3B, PCNX1, SPATA1, ZNHIT3, CIP2A, ARMH1, ZMYM2, IGHV4-28, MOB3A, FGD2, LRP1B, ARHGAP12, PRSS12, URI1,
RPL36A, RPL32, H2BC15, BTRC, BPI, PACSIN1, SYCP1, DENND10, PKIG, PRKAG2, RDX, DOK6, SLC12A2, VEZT, UBE2H, BZW1, ATP5F1B, NLRX1, FAM53C, LAMA3, TADA2B, FPGS, TMEM184C, USP37, WASF1,
ELAVL2, LMAN1L, RPS8, POMT1, SIPA1L1, HECTD4, NCR1, EFCAB3, KCTD3, WFDC1, TPCN1, CASP2, SYCP3, MRPS22, PCDHGB7, SULT1B1, FOXO3, DNAJC8, TEFM, N4BP2, EPM2AIP1, RBPJ, RDH10, FA2H, PTP4A2,
SFPQ, PACS1, TIPIN, LRRCC1, TCF12, PPARG, TBC1D2B, SLC35F2, IMPA1, RPL41, COPS7A, CENPB, SELPLG, NAB2, PCDH15, MZF1, WDR26, MGAT4A, CROCC, AP2S1, HIF1A, ITGBL1, ZNF207, RNF141, TMPRSS11B,
IFI44L, BCAR3, GRK2, ERMN, ANKRD34A, RCAN2, MTRNR2L1, ZNF644, PLS3, BMP2K, HOOK1, FRMD6, TVP23B, SELE, FRA10AC1, RFT1, SUCO, VEPH1, STX16, OTUD4, ECH1, PARVB, MAGI2, THEM4, RHOH,
ADK, CPSF3, MED22, TRAC, NEB, CCDC186, GARNL3, CDK5RAP3, SGMS2, FBXO11, MAZ, LRRIQ1, DLK2, NF2, POU2F1, RBBP6, CASP6, SKP1, SLC36A4, COP1, PLOD2, TXNDC12, ACACB, AP1G1, LYZL2,
PTPN2, ERAP2, ATL2, CLUL1, SENP6, RTN1, PRKD1, BAZ1A, ARF4, COMMD1, ZNF148, DCBLD2, ATP2B1, VPS8, GAD1, LRRFIP2, METTL8, ILF2, SLC25A36, MARCHF1, SLC1A1, PIERCE2, RIGI, POLN, SLC9A9,
HMOX2, FMN1, SEMA6B, GNRH1, ALDH18A1, DDHD1, NR6A1, TMEM131L, GHITM, DENR, SACM1L, IL40, SLC17A8, SRSF1, FAM204A, SP5, TMSB4X, PARN, INTS2, MYO5B, TRADD, RNF13, WWTR1, PDLIM5, HNRNPUL2,
CELF2, SEL1L3, EGLN2, DPH6, RNF217, CWF19L2, RNPS1, SKAP1, DNAH8, SETD9, PRADC1, NFATC3, ESYT1, DCAF6, ABHD12B, CD24, NACC1, MCCC2, TRA2B, NFKBIZ, COBLL1, GAS2L3, ANKRD13C-DT, SUPT20H, ESD,
MELTF, COPRS, RIBC2, TTC3, GPBP1, ZNF345, ATP6V1D, MGAT5B, OTOGL, SEC24D, APOL3, GSAP, CCDC38, PLA2G1B, ADSS2, GLYAT, IPO8, RABEP2, ANGPTL8, CA1, NEDD4L, SAMD8, PBX3, ASB14, FBXO32,
TOMM70, MRPS30, DNAAF11, AMMECR1, TMEM160, ERC1, ANKRD40, SGMS1, SPC25, ZNF667, TVP23C, VANGL1, CCDC18, AMOTL1, SMARCA2, IARS2, GNPNAT1, PIK3CA, FUT3, PPP1R12A, INTS4, DNAH12, SAP30BP, BMERB1, DMXL1,
MOV10, FKBP7, PSMD11, ABI3BP, NEMP1, SENP2, MT-ND3, SMURF2, ENPP1, ZNF280D, TIA1, LRRC23, SLC17A1, AP3S2, DLX4, HOXB9, RPL35A, SPAG6, METRNL, TNKS, ZFAND6, THAP9, OR10G9, FAT3, DHRSX,
MICAL2, MACROD2, PLOD3, PCCA, SSBP3, BAZ2B, PPP1R21, LGALS8, CFAP36, ELAC2, NMT2, NKIRAS1, ISG15, GPR160, BIRC6, NFXL1, DZIP1L, HIF1AN, ATG3, SENP7, CHSY1, SCAI, FAM174B, PDLIM1, GDPD4,
ERN1, ACOX1, ZZZ3, ARB2A, SRSF11, KLRC1, CCDC91, SOS1, RASSF4, TEX9, RANBP9, TBX18, MTO1, FKBP14, SPATA13, CCNG1, NPLOC4, TIPARP, VBP1, HMGB2, RAB28, ATP13A3, SFT2D1, PRKAR2B, MKS1,
GPR35, TNC, MPPED1, B3GALT2, SEC14L1, ATP2C1, NEK3, BAX, HEMGN, TBCD, ZC4H2, RAD51AP1, CSDE1, FMN2, IL4I1, HINT1, GPATCH8, GABRA6, ZNF592, TMEM45A, HNRNPC, ZNF195, TNRC6C, HOMER2, RAB3GAP2,
ZHX2, ITGAL, CHD1, PAQR8, ARHGAP28, COL5A1, TNFAIP2, TBL1X, ANO4, CADPS2, BTBD8, BARX2, ZEB2, SYNE1, RCN1, ZNF674, MCTS1, MADD, CFDP1, ABCF3, RHOG, CYTH1, UTRN, PRKAR1A, MTMR3,
TMEM14EP, DNAL1, SYN3, CEP350, CNEP1R1, KLHL10, DOCK6, EIF2B3, PKN2, NEK7, RBM43, PYROXD1, TMEM135, N4BP2L1, STK10, PCDH7, YBEY, UTP4, EPS8, ZNF732, FGFRL1, CDH15, HSPA9, CDC16, DYNC1I2,
P3R3URF-PIK3R3, AKAP7, WDFY3, ANGPTL5, SLC41A2, RPS24, B4GALT1, USP45, CDKL5, TCEAL4, PITPNB, DRC8, PKM, SELENOI, SH2B2, PEX6, HORMAD1, TRIM21, SCN1A, PAK6, PTPRQ, PDXK, UGT2B28, LRBA, HOXA7,
LSM11, FTCDNL1, ACSL3, PABPC1, UBA2, SMIM8, RIC8B, PDK3, TMX3, GOLM2, PIK3R4, CAB39, SLC26A11, ARHGAP26, NIPBL, CHEK2, ADGRL2, ASPM, SLC16A1, PRKCH, PRH1, COL5A2, GNAT3, ELMO1, HEATR6,
ZNF777, HERC3, ARIH2, ADAM28, SWAP70, PCBP4, CD163L1, SLC25A19, LRRK2, SGPP1, CADM1, PDS5A, ARHGAP33, SPAG9, ZFAND4, FAM13A, EXTL3, WDR17, THSD1, COX10, FAAP100, SLC25A40, MBLAC2, ULBP3, CREB3L2,
RCOR3, MTAP, METTL23, ABCG1, ELF1, NF1, CLYBL, TSPAN15, ABCA12, IQCF3, SPIRE1, ADGRL4, PMVK, PARP6, RAD51B, PREPL, CD83, APAF1, PIGB, CMTM6, RAB37, MLANA, MAP4K3, SEMA3C, MAST2,
COA7, OSBPL8, PTTG1IP, RAD51C, SLC17A3, TCERG1, SYNRG, PPIL3, ING3, HEXIM2, ABHD3, RAP1GDS1, FAM227A, PPM1K, EXOSC8, POLR3E, ETV1, CUL3, GIGYF2, AP2A1, XCL1, PPP2R2A, ARID2, HDAC6, HNRNPF,
IGF2BP2, MYSM1, AP3M2, NHLH2, AKNA, PRKG1, SLC25A46, FBXO16, BUB1, HHIP, ARHGEF28, MAML1, MOAP1, ATG2A, ATG7, ZRANB2, FSTL5, RSBN1L, TSGA10, RNF5, GID4, MSH4, METTL9, USP34, RAD21,
DAPK2, HOMER1, LRRC7, IL1A, TCEAL3, MEF2C, DIXDC1, SCTR, AOPEP, C19orf81, BTBD19, MALT1, PIK3C2A, CNGA1, IMP4, OR51E2, POLD3, TMUB2, LRRC49, COX20, RYK, AOAH, SEC14L6, TRAF7, MTFR1L,
DTWD1, PARP10, SLC31A1, TRA2A, FYCO1, BORCS6, GARIN2, SMAGP, GAK, ZBTB45, PRCP, POLR1F, GTPBP1, RRM2, SPI1, AK3, SLC30A5, DEPDC1, UBR3, MTF2, SRGAP1, FLVCR1, PRR5L, EFCAB9, PPARA,
LMO7, ONECUT2, EEF1G, ANGPTL1, RALGPS2, EYA1, BLM, CRYZL1, KLHL41, RHNO1, CASP1, ITCH, EIF3H, LIMA1, RAB3IP, IL4R, ADGRF1, PLCB1, GON4L, AZIN2, ZNF74, FAT1, SCFD1, FAN1, G3BP2,
GPR161, PIP4K2B, CCT6A, AP1M1, TCEANC, ANKEF1, TRAJ23, SH3RF1, PANK2, S1PR1, PRPF4, ZDHHC20, UBE2A, HYCC1, CHMP2B, ITPRID2, PABPN1, RPGRIP1, OR4D9, LIMS1, CCDC82, BCAS3, COPS4, BMI1, FOXA1,
ACOT9, MCRS1, BMPR1A, MECOM, CKLF, HOXA2, BLK, CRYM, ROPN1, SP7, CCNI, POMK, MARF1, IGF2BP3, PRKCE, TBC1D14, KDM2A, TRIM41, ZMYM5, RAD54L, IFT57, USP36, FLNB, LBR, QTMAN,
PPEF2, SNF8, PTPRD, BMPR2, TPM4, LINC02693, COQ3, LRRC58, PPHLN1, UQCRC2, MTRNR2L5, SGK3, POLDIP3, RHBDD1, ZBTB20, ZNF778, TBC1D1, GCLC, ARID1B, MLLT3, TEX30, PRIM1, MSL2, TGIF1, DEFB114,
KMT2C, DPEP2, JOSD1, FSTL4, SMC1B, TIMM9, PEX2, ADORA2B, UPB1, RALB, RNF43, CEP290, SHOC2, ENOX2, PTGER4, ZNF227, URGCP, STK3, CHTF8, B4GALT5, HOXA3, RSPRY1, EEF1AKMT2, EXOC6, PIPOX,
SLC11A2, PRR4, CDKN1A, BCL2A1, GFI1B, NR2F1, SLC6A6, TMEM248, CFLAR, DET1, PCGF1, ANKRD17, FOXO1, RIMS2, GIMAP5, TCF4, MTRF1L, C6, HBS1L, SESN1, DDX60L, POT1, CDH19, CFAP161, SOWAHA,
LYPD6B, MASP2, LUC7L3, NME4, PDE1A, NCEH1, AATF, ATP6V0A1, TGFB2, ARL4D, KLHL3, UBR2, CS, PRR34, SETDB1, H2AC4, PRR27, ZGRF1, SMIM12, LEMD2, RNF10, TM9SF3, UBAC2, GPX3, ATP6AP2,
SULT2A1, SPATA4, STRADA, NPFFR2, MRPL51, SYNPO2, PRDX4, CPT1A, TRIM38, P3R3URF, FAXDC2, ASF1B, SCGB2B2, NKTR, TMPO, GABRA4, MAGED2, IL18, CLEC2B, LOC100505841, LYZL1, KIAA1217, GPATCH4, SCAMP1, GPATCH2,
RSF1, BBX, CCDC83, COX16, CTPS1, SCN8A, PRICKLE1, AGPAT1, TM7SF3, PTP4A1, EYA4, RARB, DLG1, DISP1, SEC61A1, GANC, DENND4A, NCK1, CXCR4, EPB41L5, USP24, CALCOCO1, POC1B, FYB1, STIM1,
CD2AP, AP2A2, EFTUD2, ITSN1, PAN3, ZDHHC17, RNF149, NDUFAF1, PHF12, OMD, ATG12, JAKMIP2, HOXA6, ATRX, ROPN1L, ARID4A, DCTN1, API5, IAH1, SCN3A, GAB2, MAP3K21, AGTPBP1, CLDN4, CTNNA1,
WDR83OS, CKAP5, EPHB4, U2SURP, TMEM67, FBXO27, SETD4, SOX6, BZW2, PHLPP2, NSMAF, TPD52L1, COQ5, TGFBR3, ROCK2, COQ2, VPS13A, ZNF638, TRIM35, PYCR3, TSEN15, CARINH, TASOR2, IFRD1, TNRC6B,
TLCD5, HSD17B6, WDR25, CYREN, TSHZ2, RUFY2, DDX42, DHX36, POU6F2, APBB2, TNFSF4, CRADD, VANGL2, SCML1, PRDM1, UHRF2, DECR1, ADIPOR2, MAN2A1, R3HDM1, PSMB3, SNX31, SEMA4F, SNX27, ARHGAP15,
FBXW7, THRB, MYCBP2, DCUN1D2, MAN1C1, S100A13, EIF3I, PFDN1, MBD5, CCDC85C, LNPK, SLC22A5, CDK4, MYBPC1, EIF3G, KAAG1, MUC20, CBFA2T2, RALGAPA1, SCRT2, GPRASP3, CTDSPL2, MYRFL, ZCCHC17, UBE2F,
AUTS2, CAPN7, SLC25A21, PPP1CC, CNOT2, MYB, SET, WDHD1, S1PR5, UNC5CL, PLEKHA5, ABCE1, ZC3H7B, STMP1, TRAJ59, MYCN, GPBP1L1, OTX1, HDGF, EIF3E, CCDC86, RAP1A, ADCY9, RBMS1, KBTBD13,
ASH2L, KRIT1, GATB, TRIM15, LSM5, APOOL, SLC4A1AP, IFT172, ZNF106, RIMKLB, ABCB11, MRPS9, FST, DERPC, SPATS1, KDF1, HOXB3, GSTM3, CSRNP2, GNB3, HSD17B4, ARL6IP6, CASK, CENPS, AK9,
NCOR1, UACA, TRPS1, DYSF, PATL1, MTUS1, COMMD4, TSPAN8, PBX1, ATM, CEP120, OR5L1, FGFBP3, MYEF2, MARK3, USP3, MEIOB, EVI5, FOCAD, TMEM87A, SERINC1, IQCH, NXT1, RSRC1, HPN,
DNAJC28, RACGAP1, IMPDH2, CAMTA1, MCL1, NUDT17, WDR83, BCO1, ATP2A3, DEPP1, GNPTAB, TBC1D10B, RIF1, SREBF2, FAM222B, RBM44, TUBB4B, CHD9, PDZD8, BCKDHB, RPAP2, IER3, CPSF2, MGLL, OTUD7B,
UQCC6, CD9, PIGBOS1, TLE2, AMFR, ISG20, VPS37B, ARHGEF38, CRYGA, BMP5, WDR59, RUNX1T1, MAPK8, CEP135, CNOT8, MESD, FYN, COPS5, TBPL1, ELP3, SPATA18, TENT4A, DPP8, MYO9B, YLPM1,
TIAL1, TMEM59, ZNF213, TOB1, DAZAP1, MARCHF10, SSBP2, ILKAP, CCNY, VRK1, SPATS2, APIP, OR4E2, ZRANB3, LY6G6F, YAP1, EFL1, GEMIN2, ZNF503, RBBP8, ARIH1, FAM114A2, CSPP1, SNCB, TRAJ17,
PRDM2, KLRC2, FBXO46, RNF19A, AGBL2, HACD3, UGDH, ZNF510, SH3D19, DIS3L2, SLC6A15, RAB11FIP4, CCT7, SYCP2, PPP1R42, SLC22A16, BUB1B, KRT79, FERMT2, ZNF639, NAA16, COL21A1, TRPM7, SHTN1, PAIP1,
SMG7, HNRNPU, LRRC27, WDR89, GDI2, SYNPO2L, RGS3, UBE3B, GTF3C3, ZFP3, SEMA6A, FBXO41, STARD13, CCSER2, TUBA1A, BATF3, CTSB, PPIL6, MT-ND6, MTARC1, GNPDA2, ATAD2B, WBP1L, DPY30, SDC2,
INTS8, WSCD1, ITPR1, FNTA, AMOT, PHF14, LMO4, SHKBP1, UBA5, CSGALNACT1, FARS2, DMTN, ADTRP, FBXL20, VGLL4, ZBTB41, TYW3, PCNX4, EML1, CDC42BPA, HMGCR, RTP3, RBM23, UNCX, IFITM1,
TLR3, PPP1R3A, RAB11B, MATN2, TMEM41B, ASB3, MAP3K7, SLC2A11, XPNPEP1, SEPTIN9, RPS29, USP47, RPL34, CLIP1, STRA6, ABCB10, DDX6, UBXN8, SKIDA1, NAP1L4, EPDR1, TMC1, ID2, PAM, MSRB2,
CEP78, MALRD1, CLTC, BRD8, PTPN12, TSLIG1, EGFLAM, MLH3, REST, NUP205, ACYP2, PRPS1L1, COA6, SNAP91, POLR2B, STK38L, TMPRSS4, LRRC9, MEIS1, PGK1, REV3L, STON2, ZSCAN2, RHAG, CEACAM21,
UAP1, AMZ2, KIF25, ADGRG6, STAC3, ITGB1BP1, UBA7, PPP2R5B, ITGB5, PFKP, CNOT11, USP40, RNF145, CEP83, FAM184A, TAP2, STK11IP, CCNB1IP1, MAGI1, WDR12, NDUFB3, SMUG1, TPM3, RERE, PRPSAP2,
SALL4, FHL1, OPTN, CLASP2, ULK4, FARP2, TMEM120B, KLRC4-KLRK1, C14orf119, MET, H2BC4, YWHAH, PNISR, DEF6, CPEB1, IKZF4, ITGA2B, EXOSC2, ST3GAL5, TRAF3IP2, SLC38A11, RHBDF1, MED17, P2RY11, SEPTIN7,
CHN2, RNASE6, STATH, AHI1, NUSAP1, SMC4, DHRS9, EGF, KRT7, TPST1, KIF7, TDRD3, NPM1, UBR4, KBTBD2, SUN1, ITGA4, ARMH3, ST3GAL4, FNBP1, RPL38, TRIM29, ANKRD55, COMMD3, EFNA5,
PHF20, NFKB1, BBS5, PLSCR1, RNF220, CFAP43, DDX20, SRPK2, PCDHA5, KLRK1, EDNRA, BTBD1, SEMA4C, NT5M, TNKS2, SHOX, TTC23, VCAM1, ATXN10, NIPSNAP3A, ACAD11, RHEBL1, PDE11A, COX5A, FBXL8,
PCBP2, NPHP3, TK2, GART, OIP5, NECTIN3, GPRC5B, MPP4, H2AC11, UQCR11, GLS2, RNF7, HNRNPD, CIDEB, EFHC1, DACT3, CORO1C, DESI1, PRKN, SETD2, AKAP1, RPL36A-HNRNPH2, SLF1, MYOC, PSIP1,
MYH9, SNRNP70, ANGEL2, SPTLC2, HEY2, HLTF, PRRC2C, IMPACT, CNTN2, RHOT1, LIMCH1, SLC30A10, CLGN, RAB6A, VPS13B, RABEPK, ATIC, EPM2A, H3C1, DUSP11, SLC17A2, SLC37A3, AGFG1, STK17A, DST,
NHEJ1, UTS2B, CPOX, ERBIN, DOP1A, CIRBP, LYSMD3, MTDH, RNF215, SLC26A7, PLAAT3, RAB2A, NLK, PKIA, RPF1, PSMG4, CALCOCO2, IGHV3-7, DFFA, GALNS, MYO18B, CDC40, RBM25, IGLV2-8, CELF1,
VPS13C, NME1, TRAFD1
